familial hypocalciuric hypercalcemia 3
Homo sapiens, Rat Genome Database disease ontology annotations

A familial hypocalciuric hypercalcemia that has material basis in heterozygous mutation in the AP2S1 gene on chromosome 19q13.

Identifier: DOID:0060702
Synonyms: AP2S1-RELATED CONDITION; familial benign hypercalcemia, Oklahoma type; familial benign hypercalcemia, Oklahoma variant; familial benign hypercalcemia, type III; familial hypocalciuric hypercalcemia type 3; familial hypocalciuric hypercalcemia type III
Parent terms: is a familial hypocalciuric hypercalcemia
Evidence codes: EXP inferred from experiment; IAGP association of genotype and phenotype

Genes annotated directly (1):
- AP2S1 (adaptor related protein complex 2 subunit sigma 1): EXP from CTD PMID:23222959; IAGP from OMIM; IAGP from ClinVar PMID:23222959; 1 more
